# B1 cell, Salivary gland

Organism: Homo sapiens
Source: CellMarker 2.0
Tissue: Salivary gland
Condition: normal

Marker genes (1):
- CD5 (CD5 molecule): experiment (PMID 25177110)

Cell Ontology: CL:0000819
Papers: The histopathology of labial salivary glands in primary Sjogren's syndrome: focusing on follicular helper T cells in the inflammatory infiltrates. Mediators of inflammation 2014 (PMID 25177110)
